Organism: Homo sapiens
Source: Enrichr library Virus-Host PPI P-HIPSTer 2020
Set type: human proteins that interact, or are predicted to interact, with a virus or viral protein
Resource: http://phipster.org/

Genes (44):
APP, ATM, B2M, BAG3, BRCA1, CD8A, CDK2, CTNNB1, CUL1, EGFR, ELAVL1, EP300, ESR1, FN1, GRB2, GSK3B, ITGA4, LILRB1, NPM1, PSMD4, RAD23B, RB1, RBL1, RBL2, SFN,
SQSTM1, SRC, STAT1, STAT3, SUMO1, TARS1, TP53, TRIB3, TUBA1A, UBC, VARS1, VCAM1, VCP, YWHAB, YWHAE, YWHAG, YWHAH, YWHAQ, YWHAZ

Set: Human parechovirus 2 full_polyprotein 1..2179
